Organism: Schizosaccharomyces pombe
Source: PomBase single-locus phenotype annotations

Genes whose perturbation gives this phenotype (1):
- nic1 (plasma membrane NiCoT heavy metal ion transmembrane transporter Nic1): nic1-1 (disruption, Not assayed or wild type, Epitope-tagged protein immunolocalization experiment data) PMID:10748059

Phenotype: decreased urease activity
A molecular function phenotype in which the observed rate of urease activity is decreased.
Identifier: FYPO:0003643
Synonyms: reduced urease activity
Parent terms: is a decreased catalytic activity; is a abnormal urease activity
